positive regulation of microglia differentiation (GO:0014008)
Homo sapiens, miEAA, GO Annotations indirect mature

microRNAs (23):
- hsa-miR-106a-5p
- hsa-miR-122-5p
- hsa-miR-130a-3p
- hsa-miR-144-3p
- hsa-miR-146a-5p
- hsa-miR-15b-5p
- hsa-miR-17-5p
- hsa-miR-185-5p
- hsa-miR-19b-3p
- hsa-miR-21-5p
- hsa-miR-211-5p
- hsa-miR-24-3p
- hsa-miR-29b-1-5p
- hsa-miR-29b-3p
- hsa-miR-324-3p
- hsa-miR-422a
- hsa-miR-574-3p
- hsa-miR-590-5p
- hsa-miR-633
- hsa-miR-663a
- hsa-miR-675-5p
- hsa-miR-744-5p
- hsa-miR-93-5p
